GO term: Atg12 conjugating enzyme activity
Species: Schizosaccharomyces pombe
Database: Gene Ontology annotations
Description: Isoenergetic transfer of Atg12 from one protein to another via the reaction X-Atg12 + Y = Y-Atg12 + X, where both the X-Atg12 and Y-Atg12 linkages are thioester bonds between the C-terminal amino acid of Atg12 and a sulfhydryl side group of a cysteine residue.
Identifier: GO:0061651
Parent terms: is a Atg12 transferase activity; is a ubiquitin-like protein conjugating enzyme activity
Aspect: molecular function
Evidence codes: IBA biological aspect of ancestor

Genes annotated directly (1):
- atg10 (autophagy C terminal domain family protein): enables, IBA
